GO term: negative regulation of ferroptosis
Species: Gallus gallus
Database: Gene Ontology annotations
Description: Any process that stops, prevents, or reduces the frequency, rate or extent of ferroptosis.
Identifier: GO:0110076
Parent terms: is a negative regulation of programmed cell death; is a regulation of ferroptosis
Regulates: negatively regulates ferroptosis
Aspect: biological process
Evidence codes: IBA biological aspect of ancestor; IDA direct assay; IEA electronic annotation; ISS sequence or structural similarity

Genes annotated directly (3):
- AIFM2 (apoptosis inducing factor, mitochondria associated 2): involved in, IDA PMID:37739943; IBA; IEA
- FTH1 (ferritin heavy chain 1): involved in, ISS; IEA
- HMOX1 (heme oxygenase 1): involved in, IEA; ISS

Genes annotated directly: involved in, IEA (12):
SC5D, SLC7A11, KAT2B, SLC25A1, NQO1, SQSTM1, ACLY, FOXA2, NFE2L2, ADGRG1, EGLN3, GPX4
